Organism: Dictyostelium discoideum
Source: Gene Ontology annotations
Aspect: molecular function
Evidence codes: IDA direct assay

Genes annotated directly (1):
- grlE (G-protein-coupled receptor family 3 protein 5): enables, IDA PMID:16672332

GO term: glutamate binding
Binding to glutamate, the anion of 2-aminopentanedioic acid.
Identifier: GO:0016595
Synonyms: glutamic acid binding
Parent terms: is a amino acid binding; is a carboxylic acid binding
